adrenal gland disease
Homo sapiens, Alliance of Genome Resources disease annotations

An endocrine system disease that is located in the adrenal gland.

Identifier: DOID:9553
Synonyms: adrenal gland diseases
Parent terms: is a endocrine system disease
Child terms with annotated genes: congenital adrenal hyperplasia (12); familial glucocorticoid deficiency (4); corticosteroid-binding globulin deficiency (1); adrenal cortex disease (34); Adrenal Gland Neoplasms (5); Adrenal Insufficiency (29)
Evidence codes: IAGP association of genotype and phenotype; IEA electronic annotation

Associated genes (10):
- BAX (BCL2 associated X, apoptosis regulator): marker via orthology, IEA based on Bax (Rno)
- CYP11B2 (cytochrome P450 family 11 subfamily B member 2): implicated, IAGP PMID:1594605
- BCL2 (BCL2 apoptosis regulator): marker via orthology, IEA based on Bcl2 (Rno)
- MSR1 (macrophage scavenger receptor 1): marker via orthology, IEA based on Msr1 (Rno)
- PLA2G2A (phospholipase A2 group IIA): marker via orthology, IEA based on Pla2g2a (Rno)
- SCNN1B (sodium channel epithelial 1 subunit beta): implicated, IAGP PMID:7954808
- RHCG (Rh family C glycoprotein): marker via orthology, IEA based on Rhcg (Rno)
- CD14 (CD14 molecule): marker via orthology, IEA based on Cd14 (Rno)
- LY96 (lymphocyte antigen 96): marker via orthology, IEA based on Ly96 (Rno)
- TLR4 (toll like receptor 4): marker via orthology, IEA based on Tlr4 (Rno)

Further genes annotated to more specific terms (65):
KCNJ1 CYP21A2 PTN CIITA POLE POMC CLCNKB MC2R CYP11A1 TXNRD2 ABCD1 CYP11B1 TIMP1 NNT PRKACA NR3C1 PEX5 MMP2 HSD3B2 HLA-DRB1 DRD2 TP53 MAGED2 KCNJ5 PDE11A
GNAS CYBB ACOX1 PRKAR1A MMP10 SLC12A1 PDE8B IGFBP3 CLCNKA REN ACSBG2 GABRA6 SERPINA6 HLA-DQB1 CLEC16A ELOVL7 PTPN22 MRAP CLCN2 HSD11B2 CDKN1C ABCD3 SERPINA1 ARMC5 STAR
IGFALS CACNA1H MMP9 BSND NR0B1 ABCD2 ELOVL1 AAAS TBX19 KDM1A AVPR1B POR CYP17A1 ACSBG1 CRH
